autosomal dominant keratitis-ichthyosis-deafness syndrome
Rattus norvegicus, Alliance of Genome Resources disease annotations

A syndrome characterized by congenital deafness, keratopachydermia and constrictions of fingers and toes that has material basis in heterozygous mutation in the GJB2 gene on chromosome 13q.

Identifier: DOID:0060871
Synonyms: AUTOSOMAL DOMINANT KERATITIS-ICHTHYOSIS-HEARING LOSS SYNDROME; autosomal dominant KID syndrome; keratitis, ichthyosis, and deafness (KID) syndrome; KID syndrome
Parent terms: is a autosomal dominant keratitis; is a Keratitis-Ichthyosis-Deafness Syndrome
Evidence codes: IEA electronic annotation

Associated genes (1):
- Gjb2 (gap junction protein, beta 2): implicated via orthology, IEA based on GJB2 (Hsa), Gjb2 (Mmu)
